# Hydrochlorothiazide Action Pathway

Organism: Rattus norvegicus
Source: SMPDB, Enrichment Map gene sets
Note: members projected from human orthologs

Genes (29):
Atp1a1, Atp1a2, Atp1a3, Atp1a4, Atp1b1, Atp1b2, Atp1b3, Clcnkb, Fxyd2, Nr3c2, Scnn1a, Scnn1b, Scnn1g, Slc12a1, Slc12a3, Slc12a6, Slc14a2, Slc1a1, Slc22a2, Slc22a6, Slc38a4, Slc3a1, Slc3a2, Slc6a20a, Slc7a5,
Slc7a6, Slc7a7, Slc7a8, Slc7a9

Identifier: SMP0000100
